Organism: Mus musculus
Source: miEAA, miRTarBase mature

microRNAs (1):
mmu-miR-15a-5p

microRNA set: Plk2
